Hamamy Syndrome
Homo sapiens, Rat Genome Database disease ontology annotations

Identifier: DOID:9006817
Synonyms: CRANIOFACIAL DYSPLASIA - OSTEOPENIA SYNDROME; HMMS; IRX5-RELATED CONDITION; severe hypertelorism with midface prominence, myopia, intellectual disability, and bone fragility; severe hypertelorism with midface prominence, myopia, mental retardation, and bone fragility
Parent terms: is a bone disease; is a intellectual disability; is a myopia; is a syndrome; is a Hypertelorism
Evidence codes: EXP inferred from experiment; IAGP association of genotype and phenotype

Genes annotated directly (1):
- IRX5 (iroquois homeobox 5): EXP from CTD; IAGP from ClinVar; IAGP from OMIM; 2 more
